Organism: Mus musculus
Source: miEAA, NPInter mature

microRNAs (6):
mmu-miR-804, mmu-miR-883b-3p, mmu-miR-125a-3p, mmu-miR-203-3p, mmu-miR-883a-3p, mmu-miR-217-5p

microRNA set: Pan3
